# retinitis pigmentosa

Organism: Xenopus laevis
Source: Alliance of Genome Resources disease annotations
Evidence codes: IEA electronic annotation

A retinal degeneration characterized by the gradual deterioration of the photoreceptors or the retinal pigment epithelium of the retina leading to progressive sight loss.

Associated genes (70):
- aipl1.S (aryl hydrocarbon receptor interacting protein like 1 S homeolog): implicated via orthology, IEA based on AIPL1 (Hsa)
- prps1.L (phosphoribosyl pyrophosphate synthetase 1 L homeolog): implicated via orthology, IEA based on PRPS1 (Hsa)
- edn1.S (endothelin 1 S homeolog): marker via orthology, IEA based on EDN1 (Hsa)
- impdh1.L (inosine monophosphate dehydrogenase 1 L homeolog): implicated via orthology, IEA based on IMPDH1 (Hsa)
- gucy2d.L (guanylate cyclase 2D, membrane (retina-specific) L homeolog): implicated via orthology, IEA based on GUCY2D (Hsa)
- cerkl.L (CERK like autophagy regulator L homeolog): implicated via orthology, IEA based on CERKL (Hsa)
- med12.L (mediator complex subunit 12 L homeolog): implicated via orthology, IEA based on MED12 (Hsa)
- crb1.L (crumbs 1, cell polarity complex component L homeolog): implicated via orthology, IEA based on CRB1 (Hsa)
- tulp1.S (TUB like protein 1 S homeolog): implicated via orthology, IEA based on TULP1 (Hsa)
- vegfa.L (vascular endothelial growth factor A L homeolog): marker via orthology, IEA based on VEGFA (Hsa)
- rpgrip1.L (RPGR interacting protein 1 L homeolog): implicated via orthology, IEA based on RPGRIP1 (Hsa)
- rlbp1.L (retinaldehyde binding protein 1 L homeolog): implicated via orthology, IEA based on RLBP1 (Hsa)
- rgr.L (retinal G protein coupled receptor L homeolog): implicated via orthology, IEA based on RGR (Hsa)
- hgf.S (hepatocyte growth factor S homeolog): marker via orthology, IEA based on HGF (Hsa)
- bcan.S (brevican S homeolog): marker via orthology, IEA based on BCAN (Hsa)
- lrat.S (lecithin retinol acyltransferase S homeolog): implicated via orthology, IEA based on LRAT (Hsa)
- abca4.L (ATP binding cassette subfamily A member 4 L homeolog): implicated via orthology, IEA based on ABCA4 (Hsa)
- bcan.L (brevican L homeolog): marker via orthology, IEA based on BCAN (Hsa)
- prpf3.S (pre-mRNA processing factor 3 S homeolog): implicated via orthology, IEA based on PRPF3 (Hsa)
- fscn2.S (fascin actin-bundling protein 2, retinal S homeolog): implicated via orthology, IEA based on FSCN2 (Hsa)
- trnt1.S (tRNA nucleotidyl transferase, CCA-adding, 1 S homeolog): implicated via orthology, IEA based on TRNT1 (Hsa)
- cat.2.S (catalase, gene 2 S homeolog): implicated via orthology, IEA based on CAT (Hsa)
- cat.3.S (catalase, gene 3 S homeolog): implicated via orthology, IEA based on CAT (Hsa)
- rpe65.L (retinal pigment epithelium-specific protein 65kDa L homeolog): implicated via orthology, IEA based on RPE65 (Hsa)
- impdh1.S (inosine monophosphate dehydrogenase 1 S homeolog): implicated via orthology, IEA based on IMPDH1 (Hsa)
- sod1.S (superoxide dismutase 1 S homeolog): implicated via orthology, IEA based on SOD1 (Hsa)
- prph2.S (peripherin 2 (retinal degeneration, slow) S homeolog): implicated via orthology, IEA based on PRPH2 (Hsa)
- cerkl.S: implicated via orthology, IEA based on CERKL (Hsa)
- sod1.L (superoxide dismutase 1 L homeolog): implicated via orthology, IEA based on SOD1 (Hsa)
- vegfa.S (vascular endothelial growth factor A S homeolog): marker via orthology, IEA based on VEGFA (Hsa)
- prpf8.S (pre-mRNA processing factor 8 S homeolog): implicated via orthology, IEA based on PRPF8 (Hsa)
- cat.2.L (catalase, gene 2 L homeolog): implicated via orthology, IEA based on CAT (Hsa)
- snrnp200.S (small nuclear ribonucleoprotein, U5 200kDa subunit S homeolog): implicated via orthology, IEA based on SNRNP200 (Hsa)
- hgf.L (hepatocyte growth factor L homeolog): marker via orthology, IEA based on HGF (Hsa)
- aipl1.L (aryl hydrocarbon receptor interacting protein like 1 L homeolog): implicated via orthology, IEA based on AIPL1 (Hsa)
- fscn2.L (fascin actin-bundling protein 2, retinal L homeolog): implicated via orthology, IEA based on FSCN2 (Hsa)
- cat.3.L (catalase, gene 3 L homeolog): implicated via orthology, IEA based on CAT (Hsa)
- gucy2d.S (guanylate cyclase 2D, membrane (retina-specific) S homeolog): implicated via orthology, IEA based on GUCY2D (Hsa)
- rgr.S (retinal G protein coupled receptor S homeolog): implicated via orthology, IEA based on RGR (Hsa)
- cngb1.L (cyclic nucleotide gated channel beta 1 L homeolog): implicated via orthology, IEA based on CNGB1 (Hsa)
- nrl.S (neural retina leucine zipper S homeolog): implicated via orthology, IEA based on NRL (Hsa)
- cnga1.L (cyclic nucleotide gated channel alpha 1 L homeolog): implicated via orthology, IEA based on CNGA1 (Hsa)
- rpgrip1.S (RPGR interacting protein 1 S homeolog): implicated via orthology, IEA based on RPGRIP1 (Hsa)
- fsd1l.L (fibronectin type III and SPRY domain containing 1-like L homeolog): implicated via orthology, IEA based on FSD1L (Hsa)
- cnga1.S (cyclic nucleotide gated channel alpha 1 S homeolog): implicated via orthology, IEA based on CNGA1 (Hsa)
- mfsd8.L (major facilitator superfamily domain containing 8 L homeolog): implicated via orthology, IEA based on MFSD8 (Hsa)
- cwc27.S (CWC27 spliceosome-associated protein S homeolog): implicated via orthology, IEA based on CWC27 (Hsa)
- rp2.L (RP2, ARL3 GTPase activating protein L homeolog): implicated via orthology, IEA based on RP2 (Hsa)
- rho.S (rhodopsin S homeolog): implicated via orthology, IEA based on RHO (Hsa)
- snrnp200.L (small nuclear ribonucleoprotein, U5 200kDa subunit L homeolog): implicated via orthology, IEA based on SNRNP200 (Hsa)
- edn1.L (endothelin 1 L homeolog): marker via orthology, IEA based on EDN1 (Hsa)
- serpinf1.L (serpin peptidase inhibitor, clade F (alpha-2 antiplasmin, pigment epithelium derived factor), member 1 L homeolog): implicated via orthology, IEA based on SERPINF1 (Hsa)
- prph2.L (peripherin 2 (retinal degeneration, slow) L homeolog): implicated via orthology, IEA based on PRPH2 (Hsa)
- hk1.S (hexokinase 1 S homeolog): implicated via orthology, IEA based on HK1 (Hsa)
- trnt1.L (tRNA nucleotidyl transferase, CCA-adding, 1 L homeolog): implicated via orthology, IEA based on TRNT1 (Hsa)
- rpe65.S (retinal pigment epithelium-specific protein 65kDa S homeolog): implicated via orthology, IEA based on RPE65 (Hsa)
- mfrp.L (membrane frizzled-related protein L homeolog): implicated via orthology, IEA based on MFRP (Hsa)
- rp2.S (RP2, ARL3 GTPase activating protein S homeolog): implicated via orthology, IEA based on RP2 (Hsa)
- cat.L (catalase, gene 1 L homeolog): implicated via orthology, IEA based on CAT (Hsa)
- ofd1.L (oral-facial-digital syndrome 1 L homeolog): implicated via orthology, IEA based on OFD1 (Hsa)
- ca4.2.L (carbonic anhydrase IV gene 2 L homeolog): implicated via orthology, IEA based on CA4 (Hsa)
- rpgr.S (retinitis pigmentosa GTPase regulator S homeolog): implicated via orthology, IEA based on RPGR (Hsa)
- rlbp1.S (retinaldehyde binding protein 1 S homeolog): implicated via orthology, IEA based on RLBP1 (Hsa)
- nrl.L (neural retina leucine zipper L homeolog): implicated via orthology, IEA based on NRL (Hsa)
- fsd1l.S (fibronectin type III and SPRY domain containing 1-like S homeolog): implicated via orthology, IEA based on FSD1L (Hsa)
- lrat.L (lecithin retinol acyltransferase L homeolog): implicated via orthology, IEA based on LRAT (Hsa)
- hk1.L (hexokinase 1 L homeolog): implicated via orthology, IEA based on HK1 (Hsa)
- tmem67.S (transmembrane protein 67 S homeolog): implicated via orthology, IEA based on TMEM67 (Hsa)
- rho.L (rhodopsin L homeolog): implicated via orthology, IEA based on RHO (Hsa)
- cngb1.S (cyclic nucleotide gated channel beta 1 S homeolog): implicated via orthology, IEA based on CNGB1 (Hsa)

Further genes annotated to more specific terms (131):
- abhd12.L (abhydrolase domain containing 12 L homeolog)
- abhd12.S (abhydrolase domain containing 12 S homeolog)
- adgrv1.L (adhesion G protein-coupled receptor V1 L homeolog)
- agbl5.L (AGBL carboxypeptidase 5 L homeolog)
- agbl5.S (AGBL carboxypeptidase 5 S homeolog)
- ahr.L (aryl hydrocarbon receptor L homeolog)
- ahr.S (aryl hydrocarbon receptor S homeolog)
- alms1.L (ALMS1, centrosome and basal body associated protein L homeolog)
- alms1.S (ALMS1, centrosome and basal body associated protein S homeolog)
- arl2bp.L (ARF like GTPase 2 binding protein L homeolog)
- arl3.L (ARF like GTPase 3 L homeolog)
- arl3.S (ARF like GTPase 3 S homeolog)
- arl3l2.L (ADP-ribosylation factor-like 3, like 2 L homeolog)
- arl6.L (ARF like GTPase 6 L homeolog)
- arsg.L (arylsulfatase G L homeolog)
- bbs2.S (Bardet-Biedl syndrome 2 S homeolog)
- best1.L (bestrophin 1 L homeolog)
- best1.S (bestrophin 1 S homeolog)
- cacna2d4.L (calcium channel, voltage-dependent, alpha 2/delta subunit 4 L homeolog)
- cc2d2a.L (coiled-coil and C2 domain containing 2A L homeolog)
- cdh23.L (cadherin-related 23 L homeolog)
- cdh23.S (cadherin-related 23 S homeolog)
- cfap418.L (cilia and flagella associated protein 418 L homeolog)
- clcc1.L (chloride channel CLIC-like 1 L homeolog)
- clcc1.S (chloride channel CLIC-like 1 S homeolog)
- cln3.L (ceroid-lipofuscinosis, neuronal 3 L homeolog)
- clrn1.L (clarin 1 L homeolog)
- clrn1.S (clarin 1 S homeolog)
- cnnm4.L (cyclin and CBS domain divalent metal cation transport mediator 4 L homeolog)
- cnnm4.S (cyclin and CBS domain divalent metal cation transport mediator 4 S homeolog)
- crx.L (cone-rod homeobox L homeolog)
- crx.S (cone-rod homeobox S homeolog)
- dhdds.L (dehydrodolichyl diphosphate synthase subunit L homeolog)
- dhdds.S (dehydrodolichyl diphosphate synthase subunit S homeolog)
- dhx38.L (DEAH-box helicase 38 L homeolog)
- dhx38.S (DEAH-box helicase 38 S homeolog)
- espn.L (espin L homeolog)
- espn.S (espin S homeolog)
- exosc2.L (exosome component 2 L homeolog)
- exosc2.S (exosome component 2 S homeolog)
- fam161a.L (FAM161A, centrosomal protein L homeolog)
- flvcr1.L (FLVCR choline and heme transporter 1 L homeolog)
- flvcr1.S (FLVCR choline and heme transporter 1 S homeolog)
- guca1a.L (guanylate cyclase activator 1A L homeolog)
- guca1a.S (guanylate cyclase activator 1A S homeolog)
- guca1al.L (guanylate cyclase activator 1A like L homeolog)
- guca1al.S (guanylate cyclase activator 1A like S homeolog)
- hgsnat.L (heparan-alpha-glucosaminide N-acetyltransferase L homeolog)
- hkdc1.L (hexokinase domain containing 1 L homeolog)
- hkdc1.S (hexokinase domain containing 1 S homeolog)
- idh3a.L (isocitrate dehydrogenase (NAD(+)) 3 alpha L homeolog)
- idh3a.S (isocitrate dehydrogenase (NAD(+)) 3 alpha S homeolog)
- idh3b.S (isocitrate dehydrogenase (NAD(+)) 3 beta S homeolog)
- idh3g.S (isocitrate dehydrogenase (NAD(+)) 3 gamma S homeolog)
- ift140.L (intraflagellar transport 140 L homeolog)
- ift172.L (intraflagellar transport 172 L homeolog)
- ift43.L (intraflagellar transport 43 L homeolog)
- impg1.L (interphotoreceptor matrix proteoglycan 1 L homeolog)
- impg1.S (interphotoreceptor matrix proteoglycan 1 S homeolog)
- impg2.L (interphotoreceptor matrix proteoglycan 2 L homeolog)
- impg2.S (interphotoreceptor matrix proteoglycan 2 S homeolog)
- iqcb1.L (IQ motif containing B1 L homeolog)
- iqcb1p.S (IQ motif containing B1 pseudogene S homeolog)
- kif3b.L (kinesin family member 3B L homeolog)
- kif3b.S (kinesin family member 3B S homeolog)
- kiz.S (kizuna centrosomal protein S homeolog)
- klhl7.S (kelch like family member 7 S homeolog)
- mak.L (male germ cell associated kinase L homeolog)
- mak.S (male germ cell associated kinase S homeolog)
- mertk.L (MER proto-oncogene, tyrosine kinase L homeolog)
- myo7a.L (myosin 7a L homeolog)
- nek2l.S
- nphp4.2.L (nephronophthisis 4, gene 2 L homeolog)
- nr2e3.L (nuclear receptor subfamily 2 group E member 3 L homeolog)
- nr2e3.S (nuclear receptor subfamily 2 group E member 3 S homeolog)
- pcare.L (photoreceptor cilium actin regulator L homeolog)
- pcare.S (photoreceptor cilium actin regulator S homeolog)
- pcdh15.L (protocadherin-related 15 L homeolog)
- pcdh15.S (protocadherin-related 15 S homeolog)
- pcyt1a.L (phosphate cytidylyltransferase 1A, choline L homeolog)
- pde6a.L (phosphodiesterase 6A L homeolog)
- pde6a.S (phosphodiesterase 6A S homeolog)
- pde6b.L (phosphodiesterase 6B L homeolog)
- pde6g.L (phosphodiesterase 6G L homeolog)
- pde6g.S (phosphodiesterase 6G S homeolog)
- pdzd7.L (PDZ domain containing 7 L homeolog)
- pigt.L (phosphatidylinositol glycan anchor biosynthesis class T L homeolog)
- pnpla6.L (patatin like phospholipase domain containing 6 L homeolog)
- pnpla6.S (patatin like phospholipase domain containing 6 S homeolog)
- poc1b.L (POC1 centriolar protein B L homeolog)
- pomgnt1.L (protein O-linked mannose N-acetylglucosaminyltransferase 1 (beta 1,2-) L homeolog)
- pomgnt1.S (protein O-linked mannose N-acetylglucosaminyltransferase 1 (beta 1,2-) S homeolog)
- prom1.L (prominin 1 L homeolog)
- prpf31.L (pre-mRNA processing factor 31 L homeolog)
- prpf31.S (pre-mRNA processing factor 31 S homeolog)
- prpf4.L (pre-mRNA splicing tri-snRNP complex factor PRPF4 L homeolog)
- prpf6.L (pre-mRNA processing factor 6 L homeolog)
- prpf6.S (pre-mRNA processing factor 6 S homeolog)
- rax2.L (retina and anterior neural fold homeobox 2 L homeolog)
- rax2.S (retina and anterior neural fold homeobox 2 S homeolog)
- rbp3.L (retinol binding protein 3 L homeolog)
- reep6.L (receptor accessory protein 6 L homeolog)
- rom1.L (retinal outer segment membrane protein 1 L homeolog)
- rom1.S (retinal outer segment membrane protein 1 S homeolog)
- rp1.L (RP1, axonemal microtubule associated L homeolog)
- rp1l1.L (retinitis pigmentosa 1 like 1 L homeolog)
- rp1l1.S (retinitis pigmentosa 1 like 1 S homeolog)
- rp9.L (retinitis pigmentosa 9 (autosomal dominant) L homeolog)
- rpgrip1l.L (RPGRIP1-like L homeolog)
- sag.L (S-antigen visual arrestin L homeolog)
- sag.S (S-antigen visual arrestin S homeolog)
- saxo6.L (stabilizer of axonemal microtubules 6 L homeolog)
- sema4a.L (sema domain, immunoglobulin domain (Ig), transmembrane domain (TM) and short cytoplasmic domain, (semaphorin) 4A L homeolog)
- sema4a.S (sema domain, immunoglobulin domain (Ig), transmembrane domain (TM) and short cytoplasmic domain, (semaphorin) 4A S homeolog)
- slc7a14.L (solute carrier family 7 member 14 L homeolog)
- slc7a14.S (solute carrier family 7 member 14 S homeolog)
- spata7.L (spermatogenesis associated 7 L homeolog)
- tbc1d32.L (TBC1 domain family member 32 L homeolog)
- tmem216.L (transmembrane protein 216 L homeolog)
- topors.L (topoisomerase I binding, arginine/serine-rich, E3 ubiquitin protein ligase L homeolog)
- topors.S (topoisomerase I binding, arginine/serine-rich, E3 ubiquitin protein ligase S homeolog)
- ttc8.L (tetratricopeptide repeat domain 8 L homeolog)
- ttll5.L (tubulin tyrosine ligase like 5 L homeolog)
- ush1c.L (USH1 protein network component harmonin L homeolog)
- ush1c.S (USH1 protein network component harmonin S homeolog)
- ush1g.L (Usher syndrome 1G (autosomal recessive) L homeolog)
- ush1g.S (Usher syndrome 1G (autosomal recessive) S homeolog)
- vwa8.L (von Willebrand factor A domain containing 8 L homeolog)
- whrn.L (whirlin L homeolog)
- whrn.S (whirlin S homeolog)
- znf408.S (zinc finger protein 408 S homeolog)

Identifier: DOID:10584
Synonyms: pericentral pigmentary retinopathy; pigmentary retinopathies; pigmentary retinopathy; RP; tapetoretinal degeneration; tapetoretinal degenerations
Parent terms: is a retinal degeneration; is a fundus dystrophy; is a Hereditary Eye Diseases
Child terms with annotated genes: Usher syndrome (18); Alstrom syndrome (2); retinitis pigmentosa 108 (1); isolated microphthalmia 5 (1); retinitis pigmentosa 76 (2); retinitis pigmentosa 96 (2); retinitis pigmentosa 93 (1); retinitis pigmentosa 91 (3); retinitis pigmentosa 92 (2); retinitis pigmentosa 79 (2); retinitis pigmentosa 98 (1); retinitis pigmentosa 97 (1); retinitis pigmentosa 80 (1); retinitis pigmentosa 95 (2); retinitis pigmentosa 99 (1); retinopathy-sensory neuropathy syndrome (2); Senior-Loken syndrome 4 (1); retinitis pigmentosa 100 (1); retinitis pigmentosa 101 (1); multiple congenital anomalies-hypotonia-seizures syndrome 3 (1); PHARC syndrome (2); retinitis pigmentosa 81 (1); cone-rod dystrophy 14 (4); retinitis pigmentosa 77 (1); retinal cone dystrophy 4 (1); short stature, hearing loss, retinitis pigmentosa, and distinctive facies (2); short-rib thoracic dysplasia 9 with or without polydactyly (1); Leber congenital amaurosis 14 (2); Leber congenital amaurosis 3 (1); retinitis pigmentosa 59 (2); retinitis pigmentosa 20 (2); retinitis pigmentosa 19 (1); retinitis pigmentosa 32 (2); retinitis pigmentosa 18 (1); retinitis pigmentosa 35 (2); retinitis pigmentosa 12 (1); retinitis pigmentosa 67 (1); retinitis pigmentosa 75 (2); retinitis pigmentosa 71 (1); retinitis pigmentosa 54 (2); retinitis pigmentosa 28 (1); retinitis pigmentosa 33 (2); retinitis pigmentosa 38 (1); retinitis pigmentosa 26 (2); retinitis pigmentosa 47 (2); retinitis pigmentosa 55 (1); retinitis pigmentosa 56 (2); retinitis pigmentosa 4 (2); retinitis pigmentosa 61 (2); retinitis pigmentosa 68 (2); retinitis pigmentosa 40 (1); retinitis pigmentosa 41 (1); retinitis pigmentosa 49 (2); retinitis pigmentosa 43 (2); retinitis pigmentosa 62 (2); retinitis pigmentosa 14 (1); retinitis pigmentosa 7 (4); retinitis pigmentosa 42 (1); retinitis pigmentosa 9 (1); retinitis pigmentosa 10 (2)
